Organism: Homo sapiens
Source: Harmonizome dataset DisGeNET Gene-Disease Associations
Set type: disease
Association: gene-disease associations curated from genetic association studies
Measurement: genetic association by data aggregation from genome-wide association and other genetic association studies

Genes (7):
ACE, SERPINH1, SFTPB, ACTB, CSF2RA, ABO, CSF2

Set: Respiratory Failure Without Hypercapnia
Link: https://www.disgenet.org/browser/0/1/0/C0340194
